# Monocyte Esterase Deficiency

Organism: Homo sapiens
Source: Rat Genome Database disease ontology annotations
Evidence codes: IAGP association of genotype and phenotype

Genes annotated directly (1):
- CES1 (carboxylesterase 1): IAGP from ClinVar; IAGP from OMIM; IAGP from ClinVar PMID:25741868

Identifier: DOID:9002282
Synonyms: altered drug metabolism, CES1-related; carboxylesterase 1 deficiency; CES1-RELATED CONDITION; monocyte carboxylesterase deficiency
Parent terms: is a inherited metabolic disorder; is a leukocyte disease
